Set: Kidney Failure, Chronic
Species: Homo sapiens
Database: Harmonizome dataset HuGE Navigator Gene-Phenotype Associations
Set type: phenotype
Association: gene-phenotype associations by automated GWAS curation
Measurement: genetic association by text-mining

Genes (1176):
A2M, ABCA1, ABCA4, ABCB1, ABCB11, ABCB4, ABCC1, ABCC2, ABCC3, ABCC4, ABCC5, ABCC6, ABCC8, ABCG1, ABCG2, ABCG5, ABCG8, ABI1, ACAA1, ACBD3, ACE, ACKR2, ACP5, ACSM3, ACTN4,
ADAM23, ADAMTS1, ADAMTS13, ADAMTS9, ADCK2, ADCY2, ADCY4, ADD1, ADGRE5, ADH4, ADH7, ADIPOQ, ADM, ADRB1, ADRB2, ADRB3, ADSS1, AFF3, AFG2B, AGER, AGT, AGTR1, AGTR2, AGXT, AHR,
AHSG, AICDA, AIMP2, AK7, AKAP10, AKR1B1, ALAD, ALDH1A1, ALDH2, ALDH3A1, ALG11, ALK, ALKBH2, ALKBH3, ALMS1, ALOX12, ALOX15B, ALOX5, ALPL, ANGPTL4, ANK1, ANKK1, ANKRD29, ANKRD49, ANXA5,
ANXA9, AOX1, AP2M1, AP4B1, APC, APCDD1, APEX1, APOA1, APOA2, APOA5, APOB, APOC1, APOC3, APOE, APOH, APOL1, APOL2, APOL3, AQP2, ARHGAP9, ARHGEF10, ARSA, ARVCF, ATF3, ATF6,
ATF6B, ATM, ATP7B, ATR, ATRIP, ATXN2, B2M, B9D2, BAAT, BAG3, BAK1, BAX, BCAR1, BCAS3, BCHE, BCL11A, BCL2, BCL2A1, BCL6, BDKRB1, BDKRB2, BHMT, BID, BIRC5, BLM,
BMP1, BMP2, BMP3, BMP4, BMP7, BMPR1A, BNIP2, BRCA1, BRCA2, BRPF1, BST1, BTBD9, BTN2A1, BUB1B, BYSL, C10orf55, C1orf122, C1orf167, C1QTNF7, CACNA1I, CALM2, CAMK1, CAMKK1, CAMKK2, CAPN10,
CARD10, CARS1, CARTPT, CASP3, CASP9, CASR, CAT, CATSPER4, CAV1, CAV2, CAVIN3, CBS, CCDC183, CCL1, CCL11, CCL2, CCL3, CCL5, CCNA2, CCND1, CCND2, CCND3, CCNH, CCNI, CCNK,
CCR1, CCR2, CCR5, CCR6, CCSER1, CD14, CD163, CD248, CD27, CD28, CD2AP, CD36, CD40, CD44, CD79B, CD81, CD86, CDA, CDC20, CDC42BPA, CDC6, CDH22, CDK12, CDK2, CDK4,
CDK5, CDK6, CDK7, CDKN1A, CDKN1B, CDKN2A, CDKN2A-AS1, CDKN2B, CDKN2D, CELA1, CEP250, CERK, CERS2, CETP, CFH, CHAF1A, CHEK1, CHEK2, CHGA, CHN2, CHRD, CHST1, CHST10, CHST11, CHST13,
CHST2, CHST3, CHST5, CHUK, CIB3, CIITA, CINP, CLEC16A, CMA1, CNDP1, CNDP2, CNTF, COL1A2, COL3A1, COL4A5, COMT, COQ2, CPB2, CPS1, CR1, CRP, CSDE1, CSF1, CSF2, CSF2RB,
CSF3R, CSNK1A1L, CTDP1, CTLA4, CTNNB1, CTSB, CTSG, CX3CR1, CXCL12, CXCL16, CXCL8, CXCR1, CXCR2, CYB5R3, CYBA, CYP11B1, CYP11B2, CYP17A1, CYP19A1, CYP1A1, CYP1A2, CYP1B1, CYP20A1, CYP24A1, CYP2A13,
CYP2A6, CYP2A7, CYP2B6, CYP2C18, CYP2C19, CYP2C8, CYP2C9, CYP2D6, CYP2E1, CYP2F1, CYP2J2, CYP2S1, CYP39A1, CYP3A4, CYP3A43, CYP3A5, CYP3A7, CYP4B1, CYP4F11, CYP4F12, CYP4F2, CYP4F8, CYP51A1, CYP7A1, CYP8B1,
DAB2, DACH1, DBF4, DBH, DBP, DCBLD2, DCK, DCLRE1A, DCTD, DDAH1, DDAH2, DDIT3, DDX1, DDX18, DDX5, DGKG, DGUOK, DHX35, DKK1, DKK2, DLGAP2, DMC1, DMPK, DNAJA1, DNAJB9,
DOK6, DPAGT1, DPYD, DRD2, DSTYK, DUSP1, DUSP13B, DUSP23, DUSP6, E2F2, E2F7, EBLN2, ECE1, EDEM1, EDN1, EDNRA, EEF2K, EFNB2, EFR3B, EGF, EGFR, EIF2AK1, ELMO1, ELMO2, ELN,
ELP1, EME1, ENG, ENOSF1, ENPP1, ENTPD1, EP300, EPHX1, EPHX2, EPO, EPS15, ERBB2, ERBB4, ERCC1, ERCC2, ERCC3, ERCC4, ERCC5, ERCC6, ERICH1, ERN1, ESR1, ESR2, ESS2, EXO1,
F10, F11, F12, F13A1, F13B, F2, F2RL3, F3, F5, F7, FABP2, FANCA, FANCE, FANCL, FAS, FASN, FASTK, FASTKD3, FBN1, FBXO25, FCAR, FCER1G, FCGR2A, FCRL2, FCRL4,
FCRL5, FDFT1, FGA, FGB, FGF17, FGF2, FGF6, FGFR4, FGG, FIG4, FKBP1A, FLJ00290, FLNB, FLT1, FLT4, FMO1, FMO2, FMO3, FMO5, FMO6P, FN1, FNDC1, FNDC8, FOLH1, FOS,
FOXM1, FRK, FRMD3, FRZB, FTO, FZD6, FZD7, GAD1, GADD45G, GAK, GAN, GARS1, GATA2, GATA3-AS1, GATM, GC, GCGR, GCK, GCKR, GCLC, GCLM, GCSH, GDAP1, GH1, GHR,
GHRL, GIPC2, GJA4, GJA9, GJB4, GLA, GLI1, GLI2, GLO1, GNB3, GP1BA, GP6, GP9, GPANK1, GPRC5A, GPX1, GPX3, GRK4, GRK5, GSR, GSS, GSTA1, GSTA2, GSTA4, GSTA5,
GSTM1, GSTM2, GSTM3, GSTM4, GSTO1, GSTP1, GSTT1, GSTZ1, GTF2H1, GYS1, HBB, HCLS1, HELQ, HERPUD1, HFE, HGF, HIF1A, HIPK2, HIPK4, HLA-A, HLA-B, HLA-C, HLA-DPB1, HLA-DQA1, HLA-DQB1,
HLA-DRB1, HLA-G, HMGCS2, HMMR, HMOX1, HNF1A, HNF1B, HNF4A, HNMT, HP, HSD17B2, HSD17B3, HSD3B1, HSP90AB1, HSP90B1, HSPA1A, HSPA1B, HSPA1L, HSPA5, HSPA8, HSPG2, HTR2A, HUNK, HUS1, IAPP,
ICAM1, ICAM3, ID3, IFNG, IFNGR1, IFNGR2, IFNL3, IGF1, IGF1R, IGF2, IGF2R, IGFBP1, IGFBP3, IGHMBP2, IHH, IKBKE, IL10, IL10RA, IL12A, IL12B, IL12RB2, IL13, IL15, IL15RA, IL17A,
IL17F, IL17RA, IL17RB, IL17RD, IL17RE, IL18, IL18R1, IL1A, IL1B, IL1RN, IL2, IL25, IL2RB, IL3, IL36R, IL4, IL4R, IL5, IL5RA, IL6, IL6R, IL7R, ILF3, IMPDH1, IMPDH2,
INF2, INO80, INS, INSR, IRAK3, IRAK4, IRF4, IRS1, IRS2, ITGA2, ITGA2B, ITGA8, ITGB2, ITGB3, JAG1, JAK3, JUN, KCNJ11, KCNK5, KCNQ1, KDR, KDSR, KIAA0319L, KIF1B, KIR2DL2,
KIR2DL3, KIR2DS1, KIR2DS2, KIR2DS3, KIR3DL1, KIR3DS1, KIRREL1, KL, KLHL22, KLHL5, KLK1, KLRA1P, KRAS, LAMA3, LAMB2, LARGE1, LBP, LDLR, LEP, LEPR, LGALS2, LHPP, LIG1, LIG3, LIG4,
LIMK2, LIPC, LIPE, LIPG, LMNA, LMTK2, LOC100128028, LOC100128477, LOC100130458, LOC729296, LPA, LPL, LPO, LRP1, LRP5, LSM1, LST1, LTA, LTBP4, LTK, MAD1L1, MAP2K5, MAP3K20, MAP3K21, MAP3K6,
MAP4K5, MAPK1, MAPKBP1, MAPRE1P2, MBD6, MBL2, MCAT, MCF2L2, MCM5, MCTP2, MDM2, MEIS1, MEIS2, MERTK, MGMT, MGP, MGST1, MIF, MIR1207, MKNK2, MLH1, MLH3, MMP1, MMP12, MMP2,
MMP3, MMP7, MMP9, MMS19, MMS22L, MOK, MON1A, MPO, MPPED2, MRE11, MSH2, MSH3, MSH4, MSH6, MST1R, MTFP1, MTHFD1, MTHFR, MTHFS, MTMR2, MTOR, MTPAP, MTR, MTRR, MTTP,
MUC1, MUS81, MUSK, MUTYH, MYC, MYCBPAP, MYCT1, MYEOV, MYH9, MYLK, MYO3A, NAMPT, NAT1, NAT2, NAT8, NBN, NCAPD2, NCOA5, NDC80, NDUFS2, NEFL, NEIL2, NEIL3, NEK11, NEK2,
NEK4, NEK9, NELFE, NFATC1, NFATC2, NFATC3, NFATC4, NFKB1, NFKBIA, NFKBIE, NFKBIL1, NGF, NGFR, NIM1K, NLRC5, NOS1AP, NOS2, NOS3, NOTCH1, NPC1L1, NPC2, NPHS1, NPHS2, NPPA, NPY,
NQO1, NR1H2, NR1H3, NR1I2, NR1I3, NR3C1, NRG3, NRP1, NRP2, NSD2, NSUN2, NTRK1, NUAK1, NUCB2, OGG1, OLR1, OPCML, OPRM1, OR2AK2, OR2L13, OR2L8, OSBPL3, OSGEP, P2RY12, PAK5,
PAK6, PALM2AKAP2, PAM16, PARP1, PARP2, PARP3, PASK, PAX4, PBK, PCGF2, PCIF1, PCK1, PCNA, PCSK9, PDE4D, PDE5A, PDGFRB, PDLIM1, PDLIM5, PDSS1, PDSS2, PDX1, PDZRN3, PECAM1, PGR,
PHGDH, PHKB, PIK3R1, PINK1, PINLYP, PIP5K1B, PKD1, PKD2, PLA2G7, PLAT, PLAU, PLAUR, PLCD1, PLCE1, PLCG1, PLD2, PLEKHG5, PLK4, PLPP2, PLS1, PLXDC2, PMS1, PMS2, POLA2, POLB,
POLD1, POLE, POLG, POLH, POLI, POLL, POLN, POLQ, POMT2, PON1, PON2, PON3, POR, POU2F2, PPARA, PPARD, PPARG, PPARGC1A, PPARGC1B, PPIA, PPM1F, PPM1J, PPP1R15A, PPP1R15B, PPP1R1A,
PPP1R3A, PPP1R9A, PPP2R3A, PPP2R5C, PPP3CA, PPP4R1, PRC1, PRDM1, PREX1, PRKAG2, PRKCB, PRKCQ, PROC, PROCR, PROK1, PROZ, PRP4K, PRX, PSKH2, PSMA4, PSMA6, PSMA7, PSMB1, PSMB4, PSMB6,
PSMB7, PSMD6, PTAFR, PTGDS, PTGER3, PTGIS, PTGS1, PTGS2, PTH, PTK2B, PTPA, PTPN1, PTPN12, PTPN13, PTPN21, PTPN22, PTPN3, PTPN5, PTPRA, PTPRB, PTPRD, PTPRG, PTPRJ, PTPRN2, PTPRR,
PTPRU, PVT1, PYROXD1, RAD1, RAD18, RAD23B, RAD50, RAD52, RAD54B, RAD9A, RAG1, RBP4, RDM1, REN, RETN, REV3L, RFC1, RFC3, RGMA, RHNO1, RIOK2, RMC1, RMDN2, RNASE4, RNLS,
ROCK2, ROS1, RPS12, RPS2P5, RPS6KA1, RRM1, RXRA, RYR2, SALL2, SAPCD1, SAT2, SBF2, SCARB1, SCARF1, SCARF2, SCGB1A1, SCGB3A2, SCNN1B, SEC13, SELE, SELL, SELP, SEM1, SEMA6D, SERPINA3,
SERPINB2, SERPINB7, SERPINE1, SERPINF2, SERPING1, SERTAD1, SETX, SFI1, SGF29, SGK1, SH3TC2, SHBG, SHH, SHROOM3, SIK1, SIM1, SIPA1, SIRPD, SIRT1, SKIL, SKOR1, SLC10A1, SLC10A2, SLC12A3, SLC12A5,
SLC12A6, SLC13A1, SLC13A3, SLC15A1, SLC15A2, SLC16A1, SLC19A1, SLC22A1, SLC22A2, SLC22A3, SLC22A4, SLC22A5, SLC22A8, SLC24A5, SLC26A8, SLC28A1, SLC28A2, SLC28A3, SLC29A1, SLC2A1, SLC34A1, SLC36A2, SLC39A8, SLC44A4, SLC47A1,
SLC4A2, SLC5A6, SLC6A13, SLC7A5, SLC7A7, SLC7A9, SLCO1A2, SLCO1B1, SLCO1B3, SLCO2B1, SLK, SMAD1, SMAD3, SMAD4, SMAD5, SNU13, SOD1, SOD2, SOD3, SOX10, SOX2, SP3, SPARCL1, SPG7, SPINK1,
SPN, SPOCK3, SPP1, SPRED2, SPRR1A, SPRY2, SRD5A1, SRD5A2, SREBF1, STAR, STARD3NL, STAT4, STAT6, STC1, STK17A, STK31, STK32B, STK36, STK4, STK40, STX1A, STYK1, SULT1A1, SULT1C2, SULT1E1,
SULT2A1, SULT2B1, SULT4A1, SUMO3, SYN3, SYNE2, TACC3, TAF11, TAF15, TAF1C, TAF9, TAP2, TATDN2, TBXAS1, TCF7L1, TCF7L2, TCN2, TDG, TDRP, TEK, TFDP2, TGFB1, TGFBR2, THAP5, THBD,
THBS1, THBS2, THBS4, THPO, TICRR, TIE1, TKFC, TLR1, TLR2, TLR3, TLR4, TLR9, TMEM167A, TMEM60, TMPO, TNC, TNF, TNFRSF11A, TNFRSF11B, TNFRSF17, TNFRSF1B, TNFRSF8, TNFSF10, TNFSF4, TNFSF8,
TNXB, TOMM40, TOX3, TP53, TP53RK, TPD52L3, TPK1, TPMT, TPO, TPP1, TPTE, TRAP1, TRERF1, TRPC1, TRPC6, TSPO, TSSK4, TTLL12, TTR, TXK, TXN, TXNRD2, TYK2, TYMS, TYMSOS,
UBE2Q2, UBLCP1, UCMA, UCP1, UCP2, UCP3, UGT1A1, UGT1A10, UGT1A8, UGT2A1, UGT2B7, UGT8, UMOD, UTS2, VANGL1, VAV2, VCAM1, VDR, VEGFA, VRK2, VRK3, VWF, WDR37, WDR72, WNK1,
WNT16, WNT4, WNT8B, WRN, WT1, WT1-AS, WWOX, XBP1, XDH, XPC, XRCC1, XRCC2, XRCC3, XRCC4, XRCC5, XRCC6, ZBTB40, ZC3HC1, ZFAND3, ZFP91, ZHX2, ZMIZ1, ZMYND8, ZNF596, ZNF71,
ZNF827
